U2 snRNP binding
Gallus gallus, Gene Ontology annotations

Binding to a U2 small nuclear ribonucleoprotein particle.

Identifier: GO:1990447
Parent terms: is a snRNP binding
Aspect: molecular function
Evidence codes: IEA electronic annotation

Genes annotated directly (1):
- STRAP (serine/threonine kinase receptor associated protein): enables, IEA
